Organism: Homo sapiens
Source: Harmonizome dataset GAD Gene-Disease Associations
Set type: disease
Association: gene-disease associations curated from genetic association studies
Measurement: genetic association by data aggregation from genome-wide association and other genetic association studies

Genes (8):
- VDR (vitamin D receptor)
- PLAU (plasminogen activator, urokinase)
- SOD2 (superoxide dismutase 2)
- IL1RN (interleukin 1 receptor antagonist)
- NQO1 (NAD(P)H quinone dehydrogenase 1)
- IL1B (interleukin 1 beta)
- AR (androgen receptor)
- SPP1 (secreted phosphoprotein 1)

Gene list: urolithiasis
presence of calculi in any part of the urinary system (Mammalian Phenotype Ontology, MP_0005360)
